GO term: kinetochore organization
Species: Rattus norvegicus
Database: Gene Ontology annotations
Description: A process that is carried out at the cellular level which results in the assembly, arrangement of constituent parts, or disassembly of the kinetochore, a multisubunit complex that is located at the centromeric region of DNA and provides an attachment point for the spindle microtubules.
Identifier: GO:0051383
Synonyms: kinetochore organisation
Parent terms: is a chromosome organization
Child terms with annotated genes: kinetochore assembly (27)
Aspect: biological process
Evidence codes: IBA biological aspect of ancestor; ISO sequence orthology

Genes annotated directly (4):
- Smc4 (structural maintenance of chromosomes 4): acts upstream of or within, ISO
- Smc2 (structural maintenance of chromosomes 2): acts upstream of or within, ISO
- Nuf2 (NUF2 component of NDC80 kinetochore complex): involved in, IBA
- Ndc80 (NDC80 kinetochore complex component): acts upstream of or within, ISO

Further genes annotated to more specific terms (27):
- Cenpt (centromere protein T)
- Oip5 (Opa interacting protein 5)
- Nasp (nuclear autoantigenic sperm protein)
- Mis18a (MIS18 kinetochore protein A)
- Pogz (pogo transposable element derived with ZNF domain)
- Kntc1 (kinetochore associated 1)
- Hjurp (Holliday junction recognition protein)
- Cenpa (centromere protein A)
- Cenpo (centromere protein O)
- Cenpwl1 (centromere protein W like 1)
- Cenpx (centromere protein X)
- Cenpe (centromere protein E)
- Cenph (centromere protein H)
- Cenpk (centromere protein K)
- Cenpp (centromere protein P)
- H3f3al3 (H3.3 histone A like 3)
- H3f3bl2 (H3.3 histone B like 2)
- Cenpw (centromere protein W)
- Cenpc (centromere protein C)
- H3f3a (H3.3 histone A)
- Cenpv (centromere protein V)
- H3f3b (H3.3 histone B)
- Mis12 (MIS12 kinetochore complex component)
- Sugt1 (SGT1 assembly cochaperone of MIS12 kinetochore complex)
- Cenpn (centromere protein N)
- Itgb3bp (integrin subunit beta 3 binding protein)
- Cenpi (centromere protein I)
